GO term: DUBm complex
Species: Danio rerio
Database: Gene Ontology annotations
Description: A protein complex that forms part of SAGA-type complexes SAGA and SLIK, and mediates deubiquitination of histone H2B. In S. cerevisiae, the DUBm consists of the proteins Ubp8p, Sgf11p, Sus1p, and Sgf73p.
Identifier: GO:0071819
Synonyms: deubiquitinating module; deubiquitination module
Parent terms: is a nuclear protein-containing complex
Aspect: cellular component
Evidence codes: IBA biological aspect of ancestor; IEA electronic annotation

Genes annotated directly (3):
- eny2 (ENY2 transcription and export complex 2 subunit): part of, IBA; IEA
- atxn7l3b (ataxin 7 like 3b): part of, IBA; IEA
- atxn7l3a (ataxin 7 like 3a): part of, IBA; IEA
